Gene list: rps7
Organism: Homo sapiens
Source: Harmonizome dataset GeneRIF Biological Term Annotations
Set type: biological term
Association: gene-biological term associations from literature-supported statements describing functions of genes
Measurement: association by literature curation
ribosomal protein S7. Ribosomes, the organelles that catalyze protein synthesis, consist of a small 40S subunit and a large 60S subunit. Together these subunits are composed of 4 RNA species and approximately 80 structurally distinct proteins. This gene encodes a ribosomal protein that is a component of the 40S subunit. The protein belongs to the S7E family of ribosomal proteins. It is located in the cytoplasm. As is typical for genes encoding ribosomal proteins, there are multiple processed pseudogenes of this gene dispersed through the genome. [provided by RefSeq, Jul 2008] (NCBI Entrez Gene Database, 6201)

Genes (7):
RPL13A PIK3R1 RPL26 SRY RPS7 PIK3CA AKT2
